Epidermal Cell Differentiation
Homo sapiens, miEAA, TAM Function precursor

microRNAs (2):
hsa-mir-203a, hsa-mir-944
